Organism: Homo sapiens
Source: Harmonizome dataset HuBMAP ASCT+B Annotations
Set type: cell type
Association: gene-cell type associations from curated genetic association studies
Measurement: association by various assays and literature curation

Genes (7):
- HLA-DQA1 (major histocompatibility complex, class II, DQ alpha 1)
- CSF2RA (colony stimulating factor 2 receptor subunit alpha)
- TRPM2 (transient receptor potential cation channel subfamily M member 2)
- HLA-DRB1 (major histocompatibility complex, class II, DR beta 1)
- MSR1 (macrophage scavenger receptor 1)
- ITGAX (integrin subunit alpha X)
- CD14 (CD14 molecule)

Gene list: Kidney_CT2_Monocyte Derived Cell
Link: http://purl.obolibrary.org/obo/CL_0000113
